GO term: ubiquitin-like protein transferase activity
Species: Xenopus tropicalis
Database: Gene Ontology annotations
Description: Catalysis of the transfer of a ubiquitin-like from one protein to another via the reaction X-ULP + Y = Y-ULP + X, where both X-ULP and Y-ULP are covalent linkages. ULP represents a ubiquitin-like protein.
Identifier: GO:0019787
Synonyms: small conjugating protein transferase activity
Parent terms: is a aminoacyltransferase activity; is a catalytic activity, acting on a protein
Child terms with annotated genes: ubiquitin-protein transferase activity (326); Atg12 transferase activity (2); NEDD8 transferase activity (4); SUMO transferase activity (12); ISG15 transferase activity (1); ubiquitin-like protein conjugating enzyme activity (33); ubiquitin-like protein ligase activity (284); UFM1 transferase activity (2)
Aspect: molecular function
Further genes annotated only to more specific terms: 340
Evidence codes: IEA electronic annotation

Genes annotated directly (3):
- atg10 (autophagy related 10): enables, IEA
- atg3 (autophagy related 3): enables, IEA
- ube2l3 (ubiquitin conjugating enzyme E2 L3): enables, IEA
